Structure: MCML
Species: Caenorhabditis elegans
Database: WormBase anatomy annotations
Description: Left cell of MCM neuron class.
Identifier: WBbt:0008613
Parent terms: is a MCM

Genes expressed here (2):
- acc-2 (Acetylcholine-gated chloride channel subunit acc-2): WBPaper00060815
- pdf-1 (Pigment dispersing factor homolog pdf-1): WBPaper00048673
